# mpst

Organism: Homo sapiens
Source: Harmonizome dataset GeneRIF Biological Term Annotations
Set type: biological term
Association: gene-biological term associations from literature-supported statements describing functions of genes
Measurement: association by literature curation

mercaptopyruvate sulfurtransferase. This protein encoded by this gene catalyzes the transfer of a sulfur ion from 3-mercaptopyruvate to cyanide or other thiol compounds. It may be involved in cysteine degradation and cyanide detoxification. There is confusion in literature between this protein (mercaptopyruvate sulfurtransferase, MPST), which appears to be cytoplasmic, and thiosulfate sulfurtransferase (rhodanese, TST, GeneID:7263), which is a mitochondrial protein. Deficiency in MPST activity has been implicated in a rare inheritable disorder known as mercaptolactate-cysteine disulfiduria (MCDU). Alternatively spliced transcript variants encoding same or different isoforms have been identified for this gene. [provided by RefSeq, Jul 2008] (NCBI Entrez Gene Database, 4357)

Genes (3):
SULT1A3, SULT1A1, MPST
